Organism: Mus musculus
Source: MSigDB 2026.2.Mm, Mammalian Phenotype Ontology

Members (23):
- Inhbb (inhibin beta-B)
- Zbed6 (zinc finger, BED type containing 6)
- Trdn (triadin)
- Clcn1 (chloride channel, voltage-sensitive 1)
- Mir92b (microRNA 92b)
- Inhba (inhibin beta-A)
- Mstn (myostatin)
- Synm (synemin, intermediate filament protein)
- Adamts10 (ADAM metallopeptidase with thrombospondin type 1 motif 10)
- Sgcg (sarcoglycan, gamma (dystrophin-associated glycoprotein))
- Tmem182 (transmembrane protein 182)
- Dmd (dystrophin, muscular dystrophy)
- Adgb (androglobin)
- Trim55 (tripartite motif-containing 55)
- Pcsk1 (proprotein convertase subtilisin/kexin type 1)
- 2310065F04Rik (RIKEN cDNA 2310065F04 gene)
- Inpp5k (inositol polyphosphate 5-phosphatase K)
- Fbn2 (fibrillin 2)
- Selenon (selenoprotein N)
- Hspg2 (perlecan (heparan sulfate proteoglycan 2))
- Tcf15 (transcription factor 15)
- Dnm2 (dynamin 2)
- Pabpn1 (poly(A) binding protein, nuclear 1)

Gene list: MP_INCREASED_SKELETAL_MUSCLE_MASS
increase in the physical bulk, or total amount of matter contained within skeletal muscle
Exact source: MP:0004818
